Dryness of eye
Homo sapiens, DisGeNET, all sources

UMLS: C0314719
Class: Sign or Symptom

Score below 0.1, mostly text-mined (149):
- TNF (tumor necrosis factor)
- IFNG (interferon gamma)
- IL17A (interleukin 17A)
- MMP9 (matrix metallopeptidase 9)
- TRPM8 (transient receptor potential cation channel subfamily M member 8)
- NLRP3 (NLR family pyrin domain containing 3)
- CFTR (CF transmembrane conductance regulator)
- IL6 (interleukin 6)
- MUC5AC (mucin 5AC, oligomeric mucus/gel-forming)
- THBS1 (thrombospondin 1)
- TRPV1 (transient receptor potential cation channel subfamily V member 1)
- BPIFA2 (BPI fold containing family A member 2)
- CA6 (carbonic anhydrase 6)
- CRP (C-reactive protein)
- DNASE1 (deoxyribonuclease 1)
- EGF (epidermal growth factor)
- HMGB1 (high mobility group box 1)
- IL1A (interleukin 1 alpha)
- IL1B (interleukin 1 beta)
- MUC1 (mucin 1, cell surface associated)
- PAX6 (paired box 6)
- TAC1 (tachykinin precursor 1)
- TMSB4X (thymosin beta 4 X-linked)
- MUC16 (mucin 16, cell surface associated)
- NLRP6 (NLR family pyrin domain containing 6)
- ACAT1 (acetyl-CoA acetyltransferase 1)
- ADCYAP1 (adenylate cyclase activating polypeptide 1)
- JAG1 (jagged canonical Notch ligand 1)
- ALB (albumin)
- AIRE (autoimmune regulator)
- AQP5 (aquaporin 5)
- AR (androgen receptor)
- BCL2 (BCL2 apoptosis regulator)
- BDNF (brain derived neurotrophic factor)
- SERPING1 (serpin family G member 1)
- CASP8 (caspase 8)
- CD47 (CD47 molecule)
- CES1 (carboxylesterase 1)
- CLU (clusterin)
- CCR7 (C-C motif chemokine receptor 7)
- CP (ceruloplasmin)
- CSF1R (colony stimulating factor 1 receptor)
- CSF2 (colony stimulating factor 2)
- CTSS (cathepsin S)
- ACE (angiotensin I converting enzyme)
- DEFB4A (defensin beta 4A)
- ATN1 (atrophin 1)
- EGFR (epidermal growth factor receptor)
- GOT2 (glutamic-oxaloacetic transaminase 2)
- GPT (glutamic--pyruvic transaminase)
- NR3C1 (nuclear receptor subfamily 3 group C member 1)
- GSTP1 (glutathione S-transferase pi 1)
- HCFC1 (host cell factor C1)
- HLA-C (major histocompatibility complex, class I, C)
- HLA-DRA (major histocompatibility complex, class II, DR alpha)
- HLA-DRB1 (major histocompatibility complex, class II, DR beta 1)
- HSP90AA1 (heat shock protein 90 alpha family class A member 1)
- HTN1 (histatin 1)
- ICAM1 (intercellular adhesion molecule 1)
- IGF1 (insulin like growth factor 1)
- IGFBP3 (insulin like growth factor binding protein 3)
- IL5 (interleukin 5)
- IL10 (interleukin 10)
- IL13 (interleukin 13)
- IL18 (interleukin 18)
- ITGAL (integrin subunit alpha L)
- ITGAM (integrin subunit alpha M)
- ITGB2 (integrin subunit beta 2)
- KIR2DS1 (killer cell immunoglobulin like receptor, two Ig domains and short cytoplasmic tail 1)
- KIR3DL2 (killer cell immunoglobulin like receptor, three Ig domains and long cytoplasmic tail 2)
- LCAT (lecithin-cholesterol acyltransferase)
- LGALS3 (galectin 3)
- MPI (mannose phosphate isomerase)
- MTHFR (methylenetetrahydrofolate reductase)
- MYD88 (MYD88 innate immune signal transduction adaptor)
- OSM (oncostatin M)
- P2RY2 (purinergic receptor P2Y2)
- CNTN3 (contactin 3)
- POMC (proopiomelanocortin)
- PPARA (peroxisome proliferator activated receptor alpha)
- PPARG (peroxisome proliferator activated receptor gamma)
- PTGDS (prostaglandin D2 synthase)
- PTGS2 (prostaglandin-endoperoxide synthase 2)
- RPS6KA1 (ribosomal protein S6 kinase A1)
- RPS6KA2 (ribosomal protein S6 kinase A2)
- RPS6KA3 (ribosomal protein S6 kinase A3)
- CCL2 (C-C motif chemokine ligand 2)
- CCL3 (C-C motif chemokine ligand 3)
- CCL19 (C-C motif chemokine ligand 19)
- CCL21 (C-C motif chemokine ligand 21)
- SFTPD (surfactant protein D)
- SOAT1 (sterol O-acyltransferase 1)
- SOD1 (superoxide dismutase 1)
- SPRR1B (small proline rich protein 1B)
- SPRR2A (small proline rich protein 2A)
- TRIM21 (tripartite motif containing 21)
- ST2 (suppression of tumorigenicity 2)
- STAT3 (signal transducer and activator of transcription 3)
- ELOVL4 (ELOVL fatty acid elongase 4)
- PPP1R11 (protein phosphatase 1 regulatory inhibitor subunit 11)
- TGFB2 (transforming growth factor beta 2)
- TGFB3 (transforming growth factor beta 3)
- TGM1 (transglutaminase 1)
- TGM2 (transglutaminase 2)
- TIMP1 (TIMP metallopeptidase inhibitor 1)
- TLR4 (toll like receptor 4)
- CRISP2 (cysteine rich secretory protein 2)
- VDR (vitamin D receptor)
- NSD2 (nuclear receptor binding SET domain protein 2)
- SYMPK (symplekin scaffold protein)
- VAMP8 (vesicle associated membrane protein 8)
- SPHK1 (sphingosine kinase 1)
- SQSTM1 (sequestosome 1)
- RGN (regucalcin)
- MAPKAPK2 (MAPK activated protein kinase 2)
- ADIPOQ (adiponectin, C1Q and collagen domain containing)
- ATG5 (autophagy related 5)
- SCRN1 (secernin 1)
- PRG4 (proteoglycan 4)
- NOD1 (nucleotide binding oligomerization domain containing 1)
- NFAT5 (nuclear factor of activated T cells 5)
- SPDEF (SAM pointed domain containing ETS transcription factor)
- AATF (apoptosis antagonizing transcription factor)
- CHIA (chitinase acidic)
- HPGDS (hematopoietic prostaglandin D synthase)
- CD207 (CD207 molecule)
- RMDN1 (regulator of microtubule dynamics 1)
- MZB1 (marginal zone B and B1 cell specific protein)
- TLR8 (toll like receptor 8)
- RMDN3 (regulator of microtubule dynamics 3)
- SYBU (syntabulin)
- PBK (PDZ binding kinase)
- HAMP (hepcidin antimicrobial peptide)
- CREBZF (CREB/ATF bZIP transcription factor)
- NOD2 (nucleotide binding oligomerization domain containing 2)
- ELOVL1 (ELOVL fatty acid elongase 1)
- BRCC3 (BRCA1/BRCA2-containing complex subunit 3)
- MAP1LC3B (microtubule associated protein 1 light chain 3 beta)
- TLR10 (toll like receptor 10)
- SPZ1 (spermatogenic leucine zipper 1)
- IL33 (interleukin 33)
- LEAP2 (liver enriched antimicrobial peptide 2)
- PHETA1 (PH domain containing endocytic trafficking adaptor 1)
- RMDN2 (regulator of microtubule dynamics 2)
- TMTC3 (transmembrane O-mannosyltransferase targeting cadherins 3)
- BHLHA15 (basic helix-loop-helix family member a15)
- PRSS55 (serine protease 55)
- KIR2DS2 (killer cell immunoglobulin like receptor, two Ig domains and short cytoplasmic tail 2)
- DEFB4B (defensin beta 4B)
